# BUDESONIDE

Organism: Homo sapiens
Source: DGIdb

Targets (12):
- NR3C2 (nuclear receptor subfamily 3 group C member 2): agonist; GuideToPharmacology
- PGR (progesterone receptor): agonist; GuideToPharmacology
- CYP2D6 (cytochrome P450 family 2 subfamily D member 6 (gene/pseudogene)): DTC
- NR3C1 (nuclear receptor subfamily 3 group C member 1): agonist; ChEMBL, GuideToPharmacology, TEND, TTD, TdgClinicalTrial
- FCER2 (Fc epsilon receptor II): PharmGKB
- CYP1A2 (cytochrome P450 family 1 subfamily A member 2): DTC
- NR1I2 (nuclear receptor subfamily 1 group I member 2): PharmGKB
- GLCCI1 (glucocorticoid induced 1): PharmGKB
- EDN1 (endothelin 1): NCI
- CYP2C9 (cytochrome P450 family 2 subfamily C member 9): DTC
- CYP2C19 (cytochrome P450 family 2 subfamily C member 19): DTC
- CYP3A4 (cytochrome P450 family 3 subfamily A member 4): DTC, PharmGKB
